# negative regulation of smooth muscle cell migration

Organism: Mus musculus
Source: Gene Ontology annotations
Aspect: biological process
Evidence codes: IDA direct assay; IEA electronic annotation; IMP mutant phenotype; ISO sequence orthology

Any process that stops, prevents, or reduces the frequency, rate or extent of smooth muscle cell migration.

Genes annotated directly (5):
- Lrp1 (low density lipoprotein receptor-related protein 1): involved in, IMP PMID:19742316
- Ppard (peroxisome proliferator activator receptor delta): involved in, ISO; IEA
- Sema6d (sema domain, transmembrane domain (TM), and cytoplasmic domain, (semaphorin) 6D): acts upstream of or within, IDA (negatively regulates smooth muscle cell migration) PMID:14977921
- S1pr2 (sphingosine-1-phosphate receptor 2): acts upstream of or within, ISO PMID:29453251
- Pparg (peroxisome proliferator activated receptor gamma): acts upstream of, IDA (part of wound healing involved in inflammatory response; occurs in carotid artery segment; occurs in vascular associated smooth muscle cell) PMID:21880694; IMP (occurs in thoracic aorta; occurs in vascular associated smooth muscle cell; part of cellular response to platelet-derived growth factor stimulus) PMID:21880694

Genes annotated directly: involved in, ISO (8):
Prkg1, Cav1, Rbpj, Ilk, Ppargc1a, Park7, Apex1, Serpine1

Genes annotated directly: involved in, IEA; ISO (6):
Bmpr1a, Igfbp3, Igfbp5, Ndrg4, Slit2, Trib1

Further genes annotated to more specific terms (16):
Adipoq, Aif1, Coro1b, Drd4, Gna12, Gna13, Gstp1, Gstp2, Mef2c, Myh9, Myocd, Nfe2l2, Ptpn1, Rhoa, Tafa5, Tpm1

Identifier: GO:0014912
Parent terms: is a regulation of smooth muscle cell migration; is a negative regulation of cell migration
Regulates: negatively regulates smooth muscle cell migration
Child terms with annotated genes: negative regulation of smooth muscle cell chemotaxis (5); negative regulation of vascular associated smooth muscle cell migration (13)
